Set: Synaptic Vesicle Cycle (GO:0099504)
Species: Homo sapiens
Database: Enrichr library GO Biological Process 2026
Set type: genes annotated to a Gene Ontology biological process
Resource: http://www.geneontology.org/

Genes (39):
- AP3B2 (adaptor related protein complex 3 subunit beta 2)
- AP3D1 (adaptor related protein complex 3 subunit delta 1)
- AP3M2 (adaptor related protein complex 3 subunit mu 2)
- AP3S1 (adaptor related protein complex 3 subunit sigma 1)
- AP3S2 (adaptor related protein complex 3 subunit sigma 2)
- BRSK1 (BR serine/threonine kinase 1)
- CDH2 (cadherin 2)
- CDK5 (cyclin dependent kinase 5)
- CPLX1 (complexin 1)
- CPLX2 (complexin 2)
- CPLX3 (complexin 3)
- CPLX4 (complexin 4)
- DNAJC5 (DnaJ heat shock protein family (Hsp40) member C5)
- DNAJC6 (DnaJ heat shock protein family (Hsp40) member C6)
- GIT1 (GIT ArfGAP 1)
- GIT2 (GIT ArfGAP 2)
- NLGN1 (neuroligin 1)
- NRXN1 (neurexin 1)
- OTOF (otoferlin)
- PCLO (piccolo presynaptic cytomatrix protein)
- PIP5K1C (phosphatidylinositol-4-phosphate 5-kinase type 1 gamma)
- PLD2 (phospholipase D2)
- RAB3A (RAB3A, member RAS oncogene family)
- RAB5A (RAB5A, member RAS oncogene family)
- RIMS1 (regulating synaptic membrane exocytosis 1)
- SNAP25 (synaptosome associated protein 25)
- SNAPIN (SNAP associated protein)
- SNCA (synuclein alpha)
- STX1A (syntaxin 1A)
- SYN1 (synapsin I)
- SYN2 (synapsin II)
- SYN3 (synapsin III)
- SYNDIG1 (synapse differentiation inducing 1)
- SYNJ1 (synaptojanin 1)
- SYT10 (synaptotagmin 10)
- SYT7 (synaptotagmin 7)
- VAMP2 (vesicle associated membrane protein 2)
- WNT3A (Wnt family member 3A)
- WNT7A (Wnt family member 7A)
